Organism: Xenopus laevis
Source: Gene Ontology annotations
Aspect: cellular component
Evidence codes: ISS sequence or structural similarity

Genes annotated directly (3):
- dgat2.L (diacylglycerol O-acyltransferase 2 L homeolog): located in, ISS
- mogat2.2.L (monoacylglycerol O-acyltransferase 2, gene 2 L homeolog): located in, ISS
- mogat2.L (monoacylglycerol O-acyltransferase 2, gene 1 L homeolog): located in, ISS

GO term: perinuclear endoplasmic reticulum membrane
The membrane of the perinuclear endoplasmic reticulum, which is the portion of endoplasmic reticulum, the intracellular network of tubules and cisternae, that occurs near the nucleus.
Identifier: GO:1990578
Synonyms: perinuclear ER membrane
Parent terms: is a organelle membrane; part of endoplasmic reticulum membrane; part of perinuclear endoplasmic reticulum
